# COLO-668

Organism: Homo sapiens
Source: Harmonizome dataset GDSC Cell Line Gene Expression Profiles
Set type: cell line
Association: gene-cell line associations by differential expression of gene across cell lines
Measurement: gene expression by microarray

disease: carcinoma, oat cell (Cell Line Ontology, CLO_0002549)

High expression (259):
RAP2A, ZMPSTE24, ZFP69B, AACS, LOC441204, MED4, ZBTB14, UTP14C, RNF138, COPB1, TRIT1, ING1, MYCL, RLF, HABP2, LGALS13, SELENOF, MOB4, MICU2, EXOSC8, BMAL1, HS2ST1, ZNF214, RBBP4, TM6SF1,
SNHG14, AGA, RCBTB1, ANKRD10, CEP192, ADCYAP1, KCNK10, RBBP8, ZMYM2, GTF2H1, HSPH1, POU4F1, NARS1, TUSC3, MOAP1, BMP8B, YTHDF2, SRSF11, TMEM176B, SLBP, ALG5, SCN3A, LEMD3, HSBP1, RIOK3,
PUM1, LAMTOR3, OXCT2, TASP1, TXNL1, USP12, CFAP70, YY2, SFTPB, ZNF236, NAA16, NFYB, SULT1C2, PROM1, MPL, CALY, SLC7A1, SST, TUBGCP3, ACADM, RFC3, CUL4A, SYF2, ZNF24, RNF34,
EIF3FP2, DNAJC12, CAMK2B, TFDP1, EPHA7, RAC1, TMEM176A, CFHR4, CALCA, UPF3A, TBC1D15, LIN7C, NUP42, ATP5F1A, FAM13A, SCP2, KNTC1, ST8SIA3, CEP76, NUP58, SETD1B, USP18, IER3IP1, ATP7B, TMEM50A,
CLDN10, TOX3, RNF186, DOCK9, TMEM59, VPS26C, CLDN18, CHRM4, NUP98, USP1, PTPN3, OR51E2, ATP11A, FBXO21, NOD1, FGL1, TDG, LMAN1, RNF6, TGDS, WASF3, CYB5A, SOAT2, ZNF674, AKR7A3,
GIPC2, RAD51B, TEX13B, GYPE, THAP10, H2AZ2, ZSWIM1, HMGCL, LACTB2, HNRNPH3, ALG6, RNASEH2B, CCP110, GPHN, CRYBA2, IL17RB, RBBP7, GATC, MCTP1, SRP9, ASCL1, CDH16, VPS13C, N4BP2L1, SIGLEC9,
PTPRJ, TMEM53, B3GALT2, TIA1, STRN3, FGF14, ENTPD3, RIC3, HMGN2, RBM26, CPT2, MAPKAPK5, PPP1R14D, ADAM28, GSTM5, N4BP2L2, SAP18, RGS7, ATP6V1A, SHQ1, CCDC28B, ELAC1, FNDC3A, RPP14, UFM1,
ATP9B, SCARB2, KCNJ6, N4BP2L2-IT2, FRY, MRPS31, ZZZ3, HIGD1A, SYNJ2BP, CKAP2, SRSF6, ABHD3, UPF3B, SRD5A1, USPL1, MEOX2, S100PBP, FGF9, NPTX2, SHISAL1, DNAJC10, IMPA2, SUCLA2, TMED10, SNRPD1,
VPS13A, PAH, ACAA2, RAB3B, SETMAR, TSN, SLC25A21, RCHY1, PCDH8, CNMD, CDC16, THAP9, NEMF, CA10, CRYBG2, LEPR, ALOX15, CACNA1A, NGB, OR2H1, HAL, KL, NUP160, DDC, PDK3,
FGF12, ZCCHC8, CARF, GBX2, DCTD, H4C1, DONSON, ANXA13, NR0B2, ALLC, ALPK3, KCNAB1, MBD1, HNRNPH1, POLE2, KCND2, POLR3B, SLC17A3, KIAA0087, FANCL, TOGARAM1, TMEM38B, MAGEA1, HPCAL4, SCGN,
CCDC14, CEACAM5, NTHL1, CYCS, PRSS3P2, SCGB2A1, CHCHD7, FBXW7, CELP

Low expression (256):
POLR1G, XYLT2, NR1H2, DHX8, MAP2K2, NMT1, NDUFB7, FKBP8, GGA3, PRRC2A, NPLOC4, ZDHHC24, NDUFA2, PTRH2, CDC27, PSMB3, UBA52, NOSIP, SNX11, ERCC1, COPE, DDX41, TMUB2, NDUFA13, HMG20B,
SLC38A12, PFDN1, MARK4, MRPL12, LIN37, RPS27L, AP2A2, COG7, IFT27, EIF3K, DRAP1, KIF1C, PRPSAP1, UBXN6, NELFE, TM9SF4, NRBP1, MRPS12, TUBGCP2, TCOF1, PELP1, STOM, RARG, PFDN4, RUVBL2,
JMJD6, PRCC, SNRPD2, DHX29, TOMM40, HMG20A, BLTP2, SAP30BP, SIL1, GET3, SUPV3L1, BYSL, STN1, EIF4A1, TSPAN9, GPX4, EDEM2, GTF2F1, HGS, UBE2Z, RAB5B, ABCC1, HHCM, TIAL1, HSPA4,
NDUFS8, AP2B1, TMEM161A, ZNF419, PTOV1, NAA80, UNC119, MTX1, MFGE8, CYP2W1, CTNNA1, MSN, ATP5MC2, POLL, MARCHF2, PAK1IP1, ATN1, GATAD2A, PNKP, DPAGT1, GRB2, PPP2R5D, PPME1, COX6B1, TIMP2,
HSPBP1, STX8, EEF1D, CEP250, POLDIP2, UBA1, GOLT1B, WDR46, ZNF428, WNT2B, RAB4B, SKIC2, ALDOAP2, NKIRAS2, PYGL, KAT7, ACTR5, RPP40, GSR, LMAN2, CADM4, PDCD4, PLIN3, ZFAND3, FBXL6,
ARHGEF1, TRMT112, TMSB10, UGT2A1, ICAM3, CDC23, NTAN1, ADAMTS20, CCL2, NHP2, CDK12, MRPL4, CALHM2, PPOX, RXRA, KCNN4, TRPV1, ELAC2, VAT1, ARMC7, PAF1, COIL, PARN, NDUFA3, RAB8A,
SERHL, PSMD8, SF3B5, TPM4, TNFAIP6, FASN, CHRNE, EIF3G, ESYT1, HSD17B14, B4GALT7, PRKACA, HSP90AB1, ELOB, AATF, HSPA12A, SPRR1A, AGPAT1, DHX57, ISOC2, BTD, MRPS16, FER1L4, NDUFA7, SMYD5,
LRRTM2, CDK5RAP2, AR, STX10, RNF8, IMP4, TMEM160, DCXR, FOXK2, POLH, RFNG, TNFSF9, TUT1, TRPC5, PJA1, MRPL58, RASSF2, ADGRE5, HDDC2, BMPR1A, ARID5A, GTF2E2, GM2A, ABCB6, GRWD1,
HOMER2, MMS19, ATP5F1E, NADSYN1, VASP, WDR41, COA4, NCS1, RPL36, RPL28, PSMD13, TTC1, MPO, MRPL23, USP32, CALCOCO1, TRIM62, BMS1, ZNRD2, TMEM147, TSR1, LRRC8E, PPP4C, MED7, CAMLG,
GPS1, TMBIM1, DPYS, ZNF696, POLR2I, RSAD1, MED25, PTPRE, MED24, CARM1, TRIP6, COL18A1, BCAS3, S100A9, PFN1, FIS1, SFSWAP, ANPEP, COQ3, PFDN5, PHOX2A, HAP1, PSMD3, VPS11, ATP1B4,
DUSP14, SENP6, SLC16A1, MRPS18A, PSMB4, DCAF8
